GO term: cellular response to 2-O-acetyl-1-O-hexadecyl-sn-glycero-3-phosphocholine
Species: Rattus norvegicus
Database: Gene Ontology annotations
Description: Any process that results in a change in state or activity of a cell (in terms of movement, secretion, enzyme production, gene expression, etc.) as a result of a 2-O-acetyl-1-O-hexadecyl-sn-glycero-3-phosphocholine stimulus.
Identifier: GO:1904317
Synonyms: cellular response to PAF; cellular response to platelet-activating factor
Parent terms: is a cellular response to ether; is a cellular response to lipid; is a cellular response to nitrogen compound; is a response to 2-O-acetyl-1-O-hexadecyl-sn-glycero-3-phosphocholine
Aspect: biological process
Evidence codes: IDA direct assay; IEP expression pattern

Genes annotated directly (1):
- Ptafr (platelet-activating factor receptor): involved in, IDA PMID:16920964; IEP PMID:9321918
